Organism: Homo sapiens
Source: DisGeNET, all sources
Class: Mental or Behavioral Dysfunction

Score 0.3 or more (133):
SLC2A1 SPTBN2 COL4A1 GNB1 IGF1R STAG2 SZT2 ATN1 PPP2CA RAC1 SMARCC2 SOX4 TCF20 KDM5C APC2 KDM1A ACTL6B KMT2E ZMIZ1 TRAF7 ABAT BMP4 CACNA1B CHD3 DDC
DHPS DIAPH1 STT3A KARS1 RARS1 TAF1 UBTF ZNF142 PCGF2 TRRAP DEGS1 SLC25A12 GPAA1 BRSK2 PIGQ CACNA2D2 FRMPD4 TMEM94 PIBF1 ZBTB18 AP4S1 CNOT1 SPART MAPK8IP3 RHOBTB2
PACS2 SUZ12 PIGP GTPBP2 P4HTM TRIT1 PNPO VPS53 TRMT1 TRPM3 LNPK TRIM8 PUS3 ALKBH8 TSEN15 TBC1D20 FCSK STT3B PHACTR1 AGO1 NBAS ZNF462 NTNG2 GABRA2 GABRA5
GLRA1 MN1 ODC1 POLR2A PCYT2 RALA SMARCD1 SUPT16H RNF13 DLL1 KDM3B OXR1 SNX27 ACTL6A AP1B1 NUDT2 CACNA1E CDH2 CDK8 AP2M1 CTNNA2 DDX6 GOT2 HK1 LSS
MAB21L1 NFIB NSF POU3F3 VAMP2 UGP2 CSDE1 RAB11A SLC5A6 GTF3C3 PIGB PUM1 IQSEC1 HNRNPR WDR37 FBXW11 TKFC INTS1 NBEA TMX2 TRAPPC12 CCDC47 PRR12 TAOK1 FHIP2A
ZNF335 NKAP KAT8 PNPT1 PIGU LGI4 SCAMP5 TET3

Score 0.1 to 0.3 (1389):
FMR1, MECP2, CDKL5, PTEN, KCNJ11, WDR45, TRNT1, FOXG1, STXBP1, YWHAE, NAA10, ARX, DMD, DPH1, DYRK1A, PAFAH1B1, PLP1, SOX5, UBE3A, NSD1, SLC13A5, CACNA1A, GABRB3, KCNB1, KCNQ2,
PAX6, TWIST1, NSD2, KAT6A, PUF60, SH2B1, AUTS2, ANKRD11, WWOX, NGLY1, ASXL3, NALCN, ACTB, ADSL, KIF1A, BRCA2, CDC42, CHRNA7, CTNNB1, DOCK3, FGFR3, GNAO1, HNRNPU, HRAS, LIG4,
LRP5, MID1, KMT2A, NDN, PIK3CA, SCN8A, SIM1, SLC1A4, SOX3, TCF4, NR2F1, TUBB2A, USP9X, SMC1A, PPM1D, HERC2, BCAP31, TUBB3, SLC9A6, PNKP, IQSEC2, EXOC6B, SATB2, MED13L, DICER1,
KAT6B, MAGEL2, PDP1, ATAD3A, TASP1, TENM3, ARID1B, PCDH19, SHANK3, EBF3, ACY1, ADK, AKT1, ATRX, BTD, CA2, CAD, CLTC, CRX, CSNK2A1, CTBP1, CUX1, CYP27A1, DHCR7, CYB5R3,
DNM1, DPYD, ECHS1, EEF1A2, EFNB1, EPRS1, EXT2, EXTL3, EYA1, FANCD2, ACSL4, BPTF, FGFR2, LRRC32, GATA4, GLI3, GLS, GP1BB, GRID2, GRIK2, GRIN1, GRIN2B, GRIN2D, HIVEP2, HNRNPH2,
NDST1, INSR, KCNH1, KCNQ1, KCNQ3, KIF11, MAG, MDH2, MEIS2, ALDH6A1, MTHFR, NDUFA1, NF1, NFIA, NTRK2, OCRL, OPHN1, OTC, OTX2, PAK1, PARN, PEPD, PIGA, PIK3CD, PIK3R2,
PMM2, POLG, PPP3CA, MAP2K2, PRPS1, PTCH1, PTPN11, QARS1, RAF1, RPE65, MSMO1, SCN1A, SCN2A, SDHD, SON, SOS1, SOX2, ABCC8, TBX1, TCF12, NKX2-1, TP53, TRPS1, SLC35A2, VARS1,
VRK1, ZIC1, ZNF148, MOGS, TUBA1A, ALDH5A1, TUSC3, PDHX, KMT2D, COLQ, CUL4B, CASK, AP1S2, EFTUD2, EIF2AK3, ATG5, HDAC4, KIF14, AMMECR1, SCO2, DNM1L, GPHN, ARFGEF2, POMT1, EBP,
RAI1, KDM5B, KPTN, B4GALT7, DHX30, EMC1, POGZ, KDM6B, CAMTA1, NEDD4L, MLYCD, MACF1, LEMD3, RAB3GAP2, MTO1, NIPBL, FBXL3, FBXL4, SLC17A5, AHDC1, PGAP2, SETD2, CRBN, PHF21A, LARP7,
UPB1, BCL11A, AHI1, BCOR, CWF19L1, SLC35C1, FOXRED1, PACS1, VPS11, ASH1L, ZC4H2, SMG9, DNAJC12, RARS2, TBC1D24, SLC12A5, HECW2, UPF3B, PCDH15, FTO, TBL1XR1, SLC25A22, ALG9, PGAP1, NAA15,
TRAPPC9, PIGO, WDR73, UBE3B, SLC25A46, MARS2, TBCK, C12orf57, TWIST2, TANGO2, VPS13B, AFG2A, ARID2, ASPM, UNC80, IYD, AARS1, ABCB7, ACADM, ACADS, ACADSB, ACAT2, ACO2, ACOX1, ACTA1,
ACTG1, ADAR, ADD3, AGTR2, AHCY, AMPD2, ANK1, APP, AQP2, ABCC6, ARG1, ARL3, STS, ARSL, ARVCF, ASAH1, ASL, ASPA, ASS1, RERE, ATP1A1, ATP1A3, ATP2B3, ALDH7A1, ATP5F1D,
ATP6V1A, ATP6V1E1, ATP7A, AUH, AVPR2, BBS1, BBS2, BCR, BCS1L, BMP2, BRCA1, BRAF, BUB1, BUB1B, CA8, CACNA1C, CACNA1D, SLC25A20, CAMK2A, CAMK2B, CAMK2G, CAPN3, CBL, CBS, CCND2,
CDC6, CDH11, CDK5, CDK6, CHD1, CHD2, CHN1, LYST, AP1S1, CLCN4, CLIC2, TPP1, COL3A1, COL4A2, COL6A1, COL6A3, COMT, COX6B1, COX7B, COX8A, COX10, COX15, CPS1, CREBBP, CRKL,
CSTB, NKX2-5, DAG1, DCC, DDOST, DDX3X, DDX11, DHCR24, DHFR, DKC1, DLAT, DLD, DLG3, SARDH, DNA2, DYNC1H1, DYNC1I2, DNMT3B, DPAGT1, DVL1, DVL3, EDN1, EDNRB, PHC1, EGF,
CELSR2, MEGF8, EIF2S3, EML1, EP300, ERCC1, ERCC2, ERCC3, ERCC4, ERCC5, EZH2, FANCA, FANCC, FANCE, FANCB, FANCF, FANCG, FBN1, FKTN, GPC4, FGF12, FGFR1, FH, FOXE3, FOXE1,
FLG, FLI1, FLII, FLNA, FLNB, FRA16E, MTOR, FUCA1, FUT8, FZD2, GABRA1, GABRB1, GABRB2, GABRD, GABRG2, GAD1, GALC, GALE, GAMT, GATA6, GATM, GBA1, GCDH, GCH1, GCK,
GDI1, GFER, B4GALT1, GJB2, GK, GPC3, GCLC, GLI2, GLUD1, GM2A, GNAI3, GP1BA, GRIA3, GRIA4, GRM1, GRM7, GTF2E2, BRF1, GYS2, GUCY2D, H1-4, H3-3A, HSD17B10, HADHA, HADHB,
HCCS, HCFC1, HTT, HELLS, MNX1, HLCS, HMGB3, HNF4A, HNMT, HNRNPK, HPRT1, HSD17B4, HSPD1, HTC2, IARS1, IDH2, IDUA, IGF2, IMPDH1, INS, PDX1, SNHG14, IREB2, ITGA2, ITGA2B,
ITGB3, ITPA, ITPR1, IVD, KCNA1, KCNA2, KCNC3, KCNJ1, KCNJ10, KCNJ13, KCNMA1, KIF2A, KIF5B, KIF5C, KIF22, KRAS, AFF3, LAMB2, LAMP2, LBR, LETM1, LHX1, LIPA, LMNA, LMNB1,
LRP2, LTC4S, SMAD4, MAN2B1, MARS1, MCM4, MEFV, MGAT2, MGP, MIPEP, MLLT1, MPV17, MT-ATP6, MT-ND1, MT-ND2, MT-ND3, MTR, MTRR, MT-TN, MT-TS1, MMUT, MVK, MYO5A, MYO5B, MYO7A,
NAGA, NDUFA2, COXFA4, NDUFA6, NDUFA9, NDUFA10, NDUFB3, NDUFB8, NDUFB9, NDUFB10, NDUFS1, NDUFS2, NDUFS3, NDUFV1, NDUFS4, NDUFS6, NDUFS8, NDUFV2, NEK1, NEUROD2, NFE2L2, NFIX, NFKB2, NOTCH3, NPC1,
NPHP1, NTRK1, ROR2, DDR2, OGDH, OPA1, SIX6, ORC1, ORC4, P4HB, PRDX1, PAH, PAK3, PAX1, PC, PCCA, PCCB, PCK1, PCNA, PCNT, CHMP1A, PCYT1A, PDE4D, PDE6D, PDHA1,
SLC26A4, PEX1, PEX6, PEX10, PEX12, PEX13, PEX14, PGK1, PGM3, PIGC, PIK3C2A, PLAGL1, PLCB4, PLEC, PLG, EXOSC9, POLA1, POU1F1, POU3F4, PPM1B, PPP1CB, PPP2R1A, PPP2R5D, PPT1, PRF1,
PRKAR1A, PRKD1, MAPK1, MAP2K1, PROC, PRODH, PROP1, RELN, PSAP, PSMD12, PSPH, PTS, PURA, PEX19, PEX2, PEX5, PYCR1, ALDH18A1, QDPR, RAD21, RAD51, RAD51C, RBBP8, DPF2, RET,
ROBO1, RORA, RORB, RPL10, RPL35A, RPS6KA3, RPS28, RREB1, CLIP1, RYR1, SARS1, SC5D, ATXN7, SCN1B, SCN3A, SCN9A, SCO1, SDHA, SDHB, SDHC, SET, SGSH, SHH, ST3GAL3, STIL,
SIX1, SIX3, SKI, SKIC2, SLC1A2, SLC2A2, SLC3A1, SLC5A5, SLC6A1, SLC6A3, SLC6A8, SLC6A9, SLC12A1, SLC16A1, SLC18A2, SLC25A1, SMARCA2, SMARCA4, SMARCB1, SMARCE1, SMO, SMPD1, SNAP25, SNRPN, SOX10,
SOX11, SPR, SRP54, SSR4, STAT3, ELOVL4, STIM1, STX3, SUOX, SURF1, SYP, SYT1, TAF2, TAF6, TAF13, TALDO1, TBCD, TBCE, TBX2, HNF1B, TCOF1, TERC, TERT, TFAP2B, TG,
TGFB1, TSPAN7, TPI1, TPO, TRHR, TRIO, TSC1, TSC2, TSHR, TTPA, TUBG1, TULP1, HIRA, UCP2, UFD1, UMPS, KDM6A, EZR, VLDLR, WFS1, WHCR, NELFA, WNT5A, XRCC2, XRCC4,
YY1, YWHAG, ZIC2, ZNF711, ZNF41, MKRN3, RNF113A, ALMS1, PAX8, BRPF1, ST7, NUP214, LHX3, AAAS, HMGA2, AP3B2, MKKS, CHAF1B, LZTR1, SYN3, RBM10, LAGE3, ARID1A, ACOX2, CDC45,
PLA2G6, LTBP4, OGT, OFD1, PRSS12, PEX3, KCNAB2, IKBKG, CDK10, CDK13, DCHS1, EED, CRADD, MATN4, TNFRSF11A, PEX11B, SUCLG1, SUCLA2, CCNK, DPM2, HESX1, SYNGAP1, SYNJ1, ST3GAL5, SGPL1,
CACNA1G, HERC1, KYNU, PLOD3, ASH2L, SMC3, AIFM1, CTDP1, FIBP, AP4M1, BUB3, SLC33A1, LARGE1, LRAT, RAB11B, AIMP1, COPB2, ADGRG1, TRIP13, TRIP12, TRIP4, ZNHIT3, SNAP29, LONP1, PLAA,
COG1, PEX16, MED23, MED17, ARHGEF6, PIGL, PMPCB, TECR, MPDU1, POLR1C, PREPL, NCOR1, SEC24C, SKIC3, IQCB1, CEP135, CEP57, RUBCN, ADAMTSL2, SEMA3E, CEP104, IFT140, EIF4A3, PIEZO1, KIAA0586,
PTDSS1, ZBTB24, KIAA0753, RUSC2, SEC24D, TELO2, TECPR2, FIG4, WASHC5, AP5Z1, ARNT2, MAFB, MED12, SLC12A6, AKT3, GNE, HUWE1, USH1C, PQBP1, CERT1, TSFM, MKRN3-AS1, LRPPRC, SLC25A13, SLC25A15,
ALG3, CD96, COQ7, STUB1, STAG1, TRAIP, KATNB1, RXYLT1, WARS2, MICU1, TUBB4A, MAD2L2, SEC23B, CIB2, DEAF1, RNASEH2A, SLC35A1, NPC2, MTHFS, CTCF, FARS2, GNB5, TBR1, AP4B1, YME1L1,
PLK4, KIF1C, ZMYND11, WDR4, SDCCAG8, CPLX1, PDE10A, SRCAP, MAGED2, CLP1, MAPRE2, SPINK5, TLK2, VAX1, B4GAT1, MID2, CIT, POLR3A, IL1RAPL1, CORO1A, PLPBP, MRPL3, MAN1B1, TREX1, EXOSC8,
COG2, MRAS, CHSY1, CNKSR2, FASTKD2, MORC2, CEP164, TRAK1, RAB3GAP1, RAB18, RPIA, NT5C2, MAST1, CEP152, ZNF292, MYT1L, TNIK, IFT38, ZNF423, NFASC, ANKLE2, CIC, PMPCA, KATNIP, DDHD2,
AGTPBP1, NCAPD3, CUX2, RPGRIP1L, WASHC4, CLASP1, SPECC1L, SIK3, ADNP, CRB1, AP4E1, GPR161, SLC35A3, ETHE1, TGDS, HAAO, SLC39A14, ATP6V0A2, CDK20, PIGN, ORC6, FRRS1L, NPAP1, AIPL1, FTSJ1,
CIZ1, TXN2, COG4, NDUFAF3, PTPN23, SAMHD1, SIN3A, PARS2, MMACHC, NECAP1, AAR2, C2CD3, CNTNAP2, WIPI2, TCTN3, KIFBP, IFT54, HIBCH, VPS33B, TINF2, RPS6KC1, CYFIP2, NPHP3, B9D1, UQCRQ,
ZBTB11, AFF4, INVS, TUBGCP4, NFU1, MMADHC, DIMT1, PCLO, CCDC22, DCPS, OSTM1, NDUFAF4, UBE2T, PYCR2, GMPPB, GMPPA, ALG6, POMT2, PSAT1, DUOX2, GEMIN4, SLC45A1, NSDHL, CDON, TPRKB,
ASCC1, EXOSC3, PAM16, GMNN, NDUFA13, POLR1D, SEPSECS, ABHD5, MECR, NDUFAF1, RDH11, KMT5B, MRPS2, SBDS, IER3IP1, RLIM, NIN, TACO1, CCDC174, TBC1D7, TMEM216, PCDH12, TIMMDC1, KCNK9, RSRC1,
WAC, SPG21, MBTPS2, HIKESHI, LARS1, TMEM138, LIPT1, PIGT, OTUD6B, PTRH2, MPC1, ZFR, SUFU, RTEL1, INPP5K, TUBA8, FGFRL1, GPR88, PRMT7, TMCO1, PUS7, NDUFB11, LZTFL1, CNNM2, DYM,
SAMD9, NDE1, CC2D1A, PIGG, NSUN2, NCAPG2, MKS1, TMEM70, RMND1, PHIP, SOBP, FANCL, WRAP53, RFWD3, LINS1, SETD5, FANCI, ELP2, ASXL2, TRAPPC14, NOP10, DHTKD1, POMGNT1, CHD7, FLVCR2,
OSGEP, PIGV, NHP2, PEX26, FRMD4A, VAC14, IARS2, POLR3B, CCDC88A, WDR11, NUP133, CDK5RAP2, TBC1D23, ERMARD, MCTP2, LMBRD1, SPATA7, CPAP, TMEM165, TMEM126B, HDAC8, NDUFA12, KLHL7, ALG1, KCNQ5,
INPP5E, TWNK, FMN2, MCCC1, MFF, FAM20C, COQ9, HYMAI, KNL1, RPGRIP1, FERRY3, NUP107, GJC2, SELENON, MCOLN1, SNX14, KAT14, SCYL1, GATAD2B, SHROOM4, KIDINS220, COG6, ARHGAP31, HACE1, CC2D2A,
TRMT5, DOCK6, ZSWIM6, FANCM, EPG5, WDR19, SPTBN4, NLRC4, KMT2C, MPP4, ELAC2, ALX4, TRAPPC11, BCORL1, VIPAS39, PIEZO2, FAM111A, MRPS14, STEEP1, PRDM16, CDH23, MCCC2, SLC39A8, XYLT1, IFIH1,
P3H1, IRF2BPL, NXN, SIL1, ARV1, NMNAT1, PLEKHG2, BCL11B, ACD, TMEM237, VPS33A, RSRC2, CPLANE1, MRPS34, COLEC11, ALG12, NDUFAF5, CCDC28B, MBOAT7, FKRP, GNPTAB, THOC6, TMEM231, CARS2, CEP97,
TCTN1, RNASEH2B, EFL1, FAT4, ROGDI, SRD5A3, MCPH1, USB1, COLGALT1, PALB2, NARS2, SNIP1, FBXO31, EHMT1, CAMKMT, CSPP1, TCTN2, ALG13, UBA5, ZC3H14, DHDDS, PANK2, EDC3, CTC1, CEP290,
TTI2, FBXO11, ARMC9, TARS2, NUBPL, WDR26, CEP63, KLHL15, COASY, SLC19A3, SLC2A10, LMAN2L, CLPB, CDT1, ISCA1, MED25, LAS1L, TMEM47, C19orf12, JAM3, ITCH, CDCA7, BRIP1, MAGT1, RNASEH2C,
BLTP1, FAR1, POMK, UTP23, PHF6, UQCC2, TMEM107, VMA22, COA8, GFM2, COG8, SLX4, NKX6-2, COL25A1, HYCC1, KDM2B, SLC9A7, COX4I2, GTPBP3, GPT2, LMNB2, MFSD2A, POMGNT2, LINGO1, ATAD1,
TMEM87B, SERAC1, COX14, PIGY, USP45, ATCAY, ALG2, TUBGCP6, DOCK7, LHX4, HS6ST2, ERI1, LYRM7, TMEM67, MTRFR, ATPAF2, RFT1, NDUFAF2, MTSS2, STRADA, GORAB, TIMM50, PGAP3, ST7-AS2, PIGS,
CEP41, TUBA3E, TP53RK, NACC1, CHST14, SLC46A1, CYP2U1, TOE1, NLRP3, SLC25A26, FOXP4, NUS1, COX20, RAB39B, BORCS5, ARL14EP, TRAPPC6B, ISCA2, TTC8, MTFMT, EARS2, METTL23, USH1G, WDR81, MICOS13,
NDUFA11, B3GALT6, DMBX1, PROKR2, DIS3L2, GLYCTK, NADK2, DNAJC21, CD109, MPLKIP, VPS37A, NDUFAF6, HGSNAT, AMER1, PTCHD1, B3GLCT, RDH12, PWAR1, B3GALNT2, SIK1, CKAP2L, CEP120, ESCO2, TMTC3, NAGS,
TMEM92, SASS6, RNF168, MMAA, LCA5, BMPER, GLIS3, ASXL1, POLR3H, ACSF3, ARL13B, FLCN, TUBB, HYLS1, JMJD1C, BRAT1, SYT14, MFSD8, NPHP4, H19, CHAMP1, TSEN54, KANSL1, PIGW, WDR62,
SUMF1, FAM149B1, MMAB, SNORD115-1, CCDST, TMEM240, ASPNAT, SLC6A19, NEXMIF, HEPHL1, FREM2, RD3, KCNT2, ZFP57, ZNF81, TUBB2B, HCN1, NDUFS7, NHLRC2, KIF7, SLC6A17, BOLA3, USP27X, GDF6, GTF2H5,
DUOXA2, ALG11, SNORD118, D2HGDH, CRPPA, UQCC3, PWRN1, SNORD116-1, PET100, KLLN, RNU4ATAC, OCLN, NPHP3-ACAD11, SCN1A-AS1

Score below 0.1, mostly text-mined (301):
NRXN1, FOXP1, ARSD, CHD8, FOXP2, BDNF, MEF2C, RUNX1, CDKN2A, CSNK2B, DRD3, FBN2, FMR1, AFF2, GLRB, GRIN2A, IFNG, IGF1, MAPT, PNP, PCDH8, PIGH, PMP22, POU3F2, UROD,
SLC4A4, HAX1, GABARAP, KIF1B, TARDBP, SETBP1, ZBTB20, PHGDH, CNTN6, SIRT6, ATP8A2, QRICH1, MBD5, CMIP, ABCD1, ALDH1A3, APOE, AVP, ADGRB3, BTG1, CAT, CD28, CD38, CD44, CDH12,
CDKN1B, CENPE, CLCN3, CLCN7, CNTF, COL4A6, CP, CRY2, CTSL, CYP21A2, DGKB, DCR, ARID3A, TOR1A, EPHA7, ERBB4, ESRRG, F5, FABP3, FOXC1, FOLH1, NR5A1, FUT4, GH1, GHRH,
GLUD2, GMDS, GNB2, GOLGA2, GOLGA4, GPD2, GRIK3, GRIK4, HDAC2, NRG1, HOXA13, HOXB@, HOXC@, HSPA4, IDS, IFN1@, IL1B, IL2RA, IL6, IL6R, CXCL8, ISG20, ITGB2, KCNC1, KCNJ3,
KCNJ6, KRT10, TACSTD2, MAOA, MAOB, MBP, MC1R, MC4R, MT-CO2, MUC1, NBN, NELL2, NGF, NHS, CNOT2, NTF3, OPCML, SERPINE1, PAX2, PDE1C, PIK3CB, PIK3CG, PIK3R1, PITX2, SEPTIN5,
POMC, PRL, PSEN1, PTH, PTGS2, PVALB, RAC3, RB1, BRD2, RYR2, S100A9, ATXN2, SCN7A, CCL2, CCL11, CXCL6, SETMAR, SHOX, SKP1, SLC16A2, SNAI2, SMS, SOX9, SOX12, SPARC,
SPAST, SPOCK1, SPTBN1, TBX5, TGFBR2, THRA, TOP2B, UBE2A, UVRAG, VEGFA, TRPV1, VWF, WARS1, WNT1, XIST, USP7, SEM1, CUBN, PNPLA4, KLF7, TP63, ABCB11, RIPK1, TNFSF13, TNFRSF10C,
BANF1, CDK5R1, ARHGEF7, EIF2B2, SGCE, MBD2, TAF1A, PAPSS1, DNAJA3, CBFA2T2, SLC6A5, DLGAP2, COPS2, NRXN2, MAGED1, MAD2L1BP, RAB36, GREB1, HDAC9, KMT2B, KEAP1, SV2A, MFN2, SH2B3, ABCB6,
EDIL3, FRY, CDK2AP2, BAIAP2, SYNCRIP, STK25, HEXIM1, NRG3, RAI2, HBS1L, TUBGCP2, PAPOLA, SUB1, CKAP4, RPP14, CAPN10, ADAMTS6, FBXO28, PPP1R13B, RHOQ, HEY2, POFUT1, MMD, GSPT2, SACS,
VCX, NUFIP1, DISC1, HPGDS, LAMTOR2, MRPS28, SMARCAL1, NTM, CEND1, DDX41, SF3B6, NANS, UGT1A1, RBFOX1, PPP1R12C, TTC19, ADPRS, THG1L, NLRP2, MEPCE, RETN, SALL4, VARS2, AS3MT, NLN,
KIF17, LRRC4C, CIAO3, CSMD1, NBEAL1, ALG8, PRRG4, DERL1, L2HGDH, NRSN2, OPA3, WDR87, LRMDA, ZRANB3, ZIC4, ZBED3, ELOF1, KISS1R, CAPS2, PARP10, UBL7, CADPS2, PAXBP1, AZIN2, TUBGCP5,
NLRP5, PPP1R21, RSS, CACUL1, PRICKLE1, DSG4, GPBAR1, CNTN4, NKAIN2, AGO3, PIANP, APOBEC3F, RALGAPA1, SGMS1, SLC9C2, GADL1, IRGM, ERCC6L2, RTL1, DNAAF19, DBX2, MIR484, BHLHA9, MTCO2P12, H3P8,
H3P10

Disease: Global developmental delay
UMLS: C0557874
